GO term: protein phosphatase 4 complex
Species: Gallus gallus
Database: Gene Ontology annotations
Description: A protein serine/threonine phosphatase complex formed by the catalytic subunit of protein phosphatase 4 plus one or more regulatory subunits.
Identifier: GO:0030289
Parent terms: is a protein serine/threonine phosphatase complex
Aspect: cellular component
Evidence codes: IBA biological aspect of ancestor; IEA electronic annotation

Genes annotated directly (4):
- PPP4R3B (protein phosphatase 4 regulatory subunit 3B): part of, IBA
- PPP4R1 (protein phosphatase 4 regulatory subunit 1): part of, IEA
- PPP4R3A (protein phosphatase 4 regulatory subunit 3A): part of, IBA; IEA
- PPP4R2 (protein phosphatase 4 regulatory subunit 2): part of, IEA; IBA
